Phenotype: decreased circulating interleukin-1 level
Species: Mus musculus
Database: Mouse Genome Informatics, Mammalian Phenotype annotations of single-gene genotypes
Description: reduction in the amount in the blood of a soluble factor produced by monocytes, macrophages and other cells, which activates T-lymphocytes and potentiates their response to mitogens or antigens
Identifier: MP:0008592
Synonyms: decreased circulating epidermal cell derived thymocyte-activating factor level; decreased circulating IL-1 level; decreased circulating interleukin I level; decreased circulating lymphocyte-activating factor level; decreased circulating macrophage cell factor level; decreased circulating T helper factor level
Parent terms: is a abnormal circulating interleukin-1 level; is a decreased circulating interleukin level
Child terms with annotated genes: decreased circulating interleukin-1 alpha level (7); decreased circulating interleukin-1 beta level (25)

Genes whose perturbation gives this phenotype (2):
- Il1rn (interleukin 1 receptor antagonist): Il1rn<tm1Dih>/Il1rn<tm1Dih> PMID:8855299
- Irak4 (interleukin-1 receptor-associated kinase 4): Irak4<tm1Yeh>/Irak4<tm1Yeh> PMID:11923871

Further genes annotated to more specific terms (30):
Nfkbib Slc6a14 Lacc1 Mmp25 fpw Pilrb1 Casp4 Il1a Prkce Il22 Gbp5 Nlrp3 Nfe2l2 Jmjd8 Ifi204 Tlr2 Il6ra Mtfmt Tnf Smg1 Pycard Slc15a4 Ifit2 F3 Peli2
Tnfrsf1a Parp1 Hectd3 Il1b Ccdc92
